SN SEMA5A GABA, allen brain
Homo sapiens, Human Reference Atlas ASCT+B tables

Located in: substantia nigra
Organ: allen brain
References: https://doi.org/10.64898/2025.12.15.694509

Gene markers (2):
PAX7, LINC01798
